# colon cancer

Organism: Homo sapiens
Source: DISEASES (Jensen lab), experiments channel; confidence from 1 to 5

A colorectal cancer that is located in the colon.

Genes annotated directly: confidence 1, TIGA (11):
MYPOP, SYMPK, DMWD, NANOS2, RSPH6A, IRF2BP1, FOXA3, MEIOSIN, FBXO46, SIX5, DMPK

Identifier: DOID:219
Synonyms: cancer of colon; cancer of the colon; Colon Cancers; colonic cancer; colonic cancers; malignant tumor of colon
Parent terms: is a Colonic Neoplasms; is a colorectal cancer
